Organism: Homo sapiens
Source: GeneSigDB
Tissue: Stomach
Study organism: Human
Platform: miRNA Array
Source paper: PMID 19503096, Figure1ab1

Genes (12):
MIR126, MIR134, MIR127, MIR517A, MIR517B, MIR377, MIR182, MIR193B, MIR498, MIR192, MIR494, MIR495

Signature: Stomach_Saito09_15genes_ab
Figure 1(a) Expression patterns of Alu-associated microRNAs (miRNAs) in Humangastric cancer cells treated with 5-aza-20-deoxycytidine (5-Aza-CdR) and 4-phenylbutyric acid (PBA); miRNAs upregulated by 5-Aza-CdR and PBA in AGS and T24 cells (microarray analysis).
